Organism: Danio rerio
Source: ZFIN single-gene phenotypes, by affected structure or process
Aspect: zebrafish anatomy

Genes whose perturbation gives this phenotype (58):
- cftr (CF transmembrane conductance regulator): (decreased amount) AB + MO2-cftr ZDB-PUB-180223-25; (decreased amount) cftr<scu102/+> ZDB-PUB-180223-25
- epoa (erythropoietin a): (decreased amount) epoa<szy8/szy8> ZDB-PUB-240308-1
- wnt8a (wingless-type MMTV integration site family, member 8a): (decreased amount) TU + MO1-wnt8a + MO2-wnt8a ZDB-PUB-170401-10
- fbxo5 (F-box protein 5): (increased variability of size) fbxo5<hi2648Tg/hi2648Tg> ZDB-PUB-090828-20
- rpl18 (ribosomal protein L18): (increased amount) rpl18<zf3219/zf3219> (TU) ZDB-PUB-200222-2; (decreased amount) rpl18<zf3219/zf3219> (TU) ZDB-PUB-200222-2
- atrx (ATRX chromatin remodeler): (increased accumulation heart) atrx<zdf36/zdf36>; la781Tg ZDB-PUB-190411-8; (increased accumulation caudal hematopoietic tissue) atrx<zdf36/zdf36>; la781Tg ZDB-PUB-190411-8; (increased accumulation head kidney) atrx<zdf36/zdf36>; la781Tg ZDB-PUB-190411-8
- numbl (NUMB like endocytic adaptor protein): (decreased amount) sd2Tg + MO1-numbl ZDB-PUB-110103-8
- kat8 (lysine acetyltransferase 8): (decreased amount) TU + MO1-kat8 ZDB-PUB-140101-31
- pi4kaa (phosphatidylinositol 4-kinase, catalytic, alpha a): (decreased amount) sd2Tg + MO1-pi4kaa + MO4-tp53 ZDB-PUB-190529-11; (decreased amount) cz3325Tg + MO1-pi4kaa + MO4-tp53 ZDB-PUB-190529-11
- bmp7a (bone morphogenetic protein 7a): (absent) bmp7a<ty68a/ty68a> ZDB-PUB-970210-7
- ddx41 (DEAD-box helicase 41): (apoptotic process increased process quality) ddx41<sa14887/sa14887>; sd2Tg ZDB-PUB-210326-7; (cell cycle process arrested) ddx41<sa14887/sa14887>; sd2Tg ZDB-PUB-210326-7; (decreased amount) ddx41<sa14887/sa14887>; sd2Tg ZDB-PUB-210326-7
- sf3b1 (splicing factor 3b, subunit 1): (increased amount) sf3b1<hi3394aTg/hi3394aTg>; la781Tg ZDB-PUB-160605-2
- hdac9b (histone deacetylase 9b): (decreased amount) TU + MO1-hdac9b ZDB-PUB-140101-31
- cisha (cytokine inducible SH2 containing protein a): (increased amount) WT + MO1-cisha ZDB-PUB-140520-13; (increased amount) WT + MO2-cisha ZDB-PUB-140520-13
- smarca1 (SNF2 related chromatin remodeling ATPase 1): (decreased amount) TU + MO2-smarca1 ZDB-PUB-140101-31; (decreased amount) TU + MO1-smarca1 ZDB-PUB-140101-31
- chrac1 (chromatin accessibility complex subunit 1): (decreased amount) TU + MO1-chrac1 ZDB-PUB-140101-31
- kdm1a (lysine demethylase 1a): (increased amount) AB + MO4-kdm1a ZDB-PUB-220202-16; (transcriptional attenuation decreased process quality) AB + MO4-kdm1a ZDB-PUB-220202-16
- naca (nascent polypeptide associated complex subunit alpha): (decreased amount) naca<t30953/t30953> ZDB-PUB-150929-13
- itga4 (integrin subunit alpha 4): (mislocalised) itga4<ko108/ko108>; ko111Tg ZDB-PUB-191005-5
- birc5b (baculoviral IAP repeat containing 5b): (decreased amount) la781Tg + MO5-birc5b ZDB-PUB-090123-11
- gata1a (GATA binding protein 1a): (decreased amount) AB + MO1-gata1a ZDB-PUB-140724-10
- etv5a (ETS variant transcription factor 5a): (decreased amount) TU + MO5-etv5a + MO5-tp53 ZDB-PUB-131112-9; (decreased amount) TU + MO5-etv5a ZDB-PUB-131112-9; (decreased amount) TU + MO6-etv5a ZDB-PUB-131112-9
- zbtb17 (zinc finger and BTB domain containing 17): (increased amount) zbtb17<t20463/t20463> ZDB-PUB-170308-8
- numb (NUMB endocytic adaptor protein): (decreased amount) sd2Tg + MO1-numb ZDB-PUB-110103-8
- ddx46 (DEAD-box helicase 46): (decreased amount) ddx46<hi2137Tg/hi2137Tg> ZDB-PUB-130605-3
- acvr1l (activin A receptor, type 1 like): (decreased amount) acvr1l<tm110b/tm110b> (TU) ZDB-PUB-970210-7
- gfi1b (growth factor independent 1B transcriptional repressor): (hemoglobin complex decreased amount) WT + MO1-gfi1b ZDB-PUB-120927-6
- kat5a (lysine acetyltransferase 5a): (increased amount) TU + MO1-kat5a ZDB-PUB-140101-31
- stag1a (STAG1 cohesin complex component a): (decreased amount) stag1a<nz204/+> (WIK) ZDB-PUB-201229-41; (decreased amount) stag1a<nz204/nz204> (WIK) ZDB-PUB-201229-41
- rad21a (RAD21 cohesin complex component a): (increased amount) rad21a<nz171/+> ZDB-PUB-241117-7
- rpl11 (ribosomal protein L11): (decreased amount) cz3325Tg + MO1-rpl11 ZDB-PUB-150626-6; (absent) WT + MO1-rpl11 ZDB-PUB-150626-6; (absent) rpl11<hi3820bTg/hi3820bTg> ZDB-PUB-150626-6; 4 more
- mre11a (MRE11 homolog A, double strand break repair nuclease): (decreased amount) cz3325Tg + CRISPR3-mre11a ZDB-PUB-220303-31
- smad5 (SMAD family member 5): (decreased amount) smad5<dty40/dty40> (TU) ZDB-PUB-970210-7
- spi1b (Spi-1 proto-oncogene b): (increased amount) WT + MO5-spi1b ZDB-PUB-090116-21
- cicb (capicua transcriptional repressor b): (increased amount) TU + MO1-cicb ZDB-PUB-140101-31
- zrsr2 (zinc finger (CCCH type), RNA-binding motif and serine/arginine rich 2): (decreased distribution) zrsr2<hg129/hg129> (NHGRI-1) ZDB-PUB-220924-21
- bloc1s2 (biogenesis of lysosomal organelles complex 1 subunit 2): (myeloid progenitor cell differentiation decreased occurrence) bloc1s2<ioz8/ioz8> ZDB-PUB-161011-12; (decreased amount) bloc1s2<ioz8/ioz8> ZDB-PUB-161011-12
- drll.3 (draculin-like, tandem duplicate 3): (decreased amount) AB + MO1-drll.3 ZDB-PUB-140724-10
- stag2b (STAG2 cohesin complex component b): (decreased amount) stag2b<nz207/nz207> (WIK) ZDB-PUB-201229-41; (decreased amount) stag2b<nz207/+> (WIK) ZDB-PUB-201229-41
- rps19 (ribosomal protein S19): (absent) rps19<zf556/zf556> ZDB-PUB-150626-6
- gfi1aa (growth factor independent 1A transcription repressor a): (histone H3K4 demethylase activity decreased process quality) gfi1aa<szy5/szy5> ZDB-PUB-220202-16; (transcriptional attenuation decreased process quality) gfi1aa<szy5/szy5> ZDB-PUB-220202-16; (decreased amount) gfi1aa<szy5/szy5> ZDB-PUB-220202-16; 2 more
- bmp2b (bone morphogenetic protein 2b): (absent) bmp2b<ta72a/ta72a> (TU) ZDB-PUB-970210-7
- npas4l (neuronal PAS domain protein 4 like): (decreased amount) npas4l<s5/s5> ZDB-PUB-111205-10; (absent) npas4l<unspecified> ZDB-PUB-060313-13; (decreased amount) npas4l<sm0/sm0> ZDB-PUB-111205-10
- tgfbr2b (transforming growth factor beta receptor 2b): (decreased amount) WT + MO1-tgfbr2b ZDB-PUB-160809-6
- sox17 (SRY-box transcription factor 17): (cell cycle G1/S phase transition delayed) WT + MO4-sox17 ZDB-PUB-110713-14; (decreased amount) WT + MO4-sox17 ZDB-PUB-110713-14
- tfec (transcription factor EC): (decreased amount) tfec<ug103/ug103> ZDB-PUB-160713-4
- slc25a37 (solute carrier family 25 member 37): (decreased amount) cz3325Tg + MO1-slc25a37 ZDB-PUB-170513-3; (absent) slc25a37<b333/b333> ZDB-PUB-060313-13
- rps14 (ribosomal protein S14): (decreased amount) rps14<zf626/zf626> (AB) ZDB-PUB-160525-11; (decreased amount) rps14<zf624/zf624> (AB) ZDB-PUB-160525-11; (decreased amount) rps14<zf3737/+>; sd2Tg/sd2Tg ZDB-PUB-210826-4; 3 more
- rigi (RNA sensor RIG-I): (decreased distribution) AB + MO2-rigi ZDB-PUB-220520-14; (decreased distribution) rigi<zju303/zju303> (AB) ZDB-PUB-220520-14
- mims2 (mitochondrial inner membrane structural 2): (decreased amount) cz3325Tg + MO1-fam210b ZDB-PUB-181028-3; (decreased amount) cz3325Tg + MO2-fam210b ZDB-PUB-181028-3
- fgf21 (fibroblast growth factor 21): (decreased amount) AB + MO1-fgf21 ZDB-PUB-121206-1
- sparc (secreted protein, acidic, cysteine-rich (osteonectin)): (decreased amount) AB + MO3-sparc ZDB-PUB-121206-1
- nucleolin (nucleolin multifunctional protein): (decreased distribution) ncl<ioz118/ioz118> ZDB-PUB-200807-11
- mir142a (microRNA 142a): (decreased amount) mir142a<ioz13/ioz13> ZDB-PUB-170214-237
- ufl1 (UFM1-specific ligase 1): (decreased amount) cz3325Tg + CRISPR1-ufl1 ZDB-PUB-220303-31
- slc11a2 (solute carrier family 11 member 2): (decreased amount) cz3325Tg + MO1-slc11a2 ZDB-PUB-170513-3
- ufm1 (ubiquitin-fold modifier 1): (decreased amount) cz3325Tg + CRISPR1-ufm1 ZDB-PUB-220303-31
- smarca5 (SNF2 related chromatin remodeling ATPase 5): (decreased distribution) smarca5<zko1049a/zko1049a> ZDB-PUB-200807-11

Further genes annotated to more specific terms (13):
pdcd2, sec23b, apoc2, atg7, lpla, cul4a, heatr1, alas2, hif1al, bdh2, tet2, sox32, cbl

Phenotype: erythroid lineage cell
A immature or mature cell in the lineage leading to and including erythrocytes.
Identifier: ZFA:0009325
Synonyms: erythroid lineage cells
Parent terms: is a myeloid cell
Child terms with annotated genes: erythroblast (20)
